threonine aldolase activity
Schizosaccharomyces pombe, Gene Ontology annotations

Catalysis of the reaction: L-threonine = glycine + acetaldehyde.

Identifier: GO:0004793
Synonyms: L-threonine aldolase activity
Parent terms: is a aldehyde-lyase activity
Child terms with annotated genes: L-allo-threonine aldolase activity (1)
Aspect: molecular function
Evidence codes: IEA electronic annotation

Genes annotated directly (1):
- gly1 (threonine aldolase Gly1): enables, IEA
